Organism: Homo sapiens
Source: TISSUES (Jensen lab), knowledge channel; confidence from 1 to 5
Aspect: BrendaTissueOBO

Genes annotated directly: confidence 4, UniProtKB-RC (8):
B2RA73_HUMAN, CKAP5, CNR1, MIA2, OGA, SLITRK3, SLITRK5, TOMM7

Term: brain cancer cell
Cancer cell of the central information processing center of the body. Tumors in the brain can be malignant or benign, and can occur at any age. Only malignant tumors are cancerous. Primary brain tumors cancer initially forms in the brain tissue. Secondary brain tumors cancers are cancers that have spread to the brain tissue (metastasized) from elsewhere in the body. Secondary brain cancer is named for the organ or tissue in which the cancer begins, such as lung cancer with secondary brain metastasis.
Identifier: BTO:0001573
Child terms with annotated genes: meningioma cell (3)
